Organism: Mus musculus
Source: TransmiR v3, literature

Activated microRNAs (1):
- mmu-mir-130a: PMID 26565914

Transcription factor: Etv6 (ets variant 6)
